# developmental and epileptic encephalopathy 49

Organism: Rattus norvegicus
Source: Alliance of Genome Resources disease annotations
Evidence codes: IEA electronic annotation

A developmental and epileptic encephalopathy characterized by neonatal onset of seizures, global developmental delay with intellectual disability and lack of speech, hypotonia, spasticity, and coarse facial features that has material basis in homozygous or compound heterozygous mutation in the DENND5A gene on chromosome 11p15.

Associated genes (1):
- Dennd5a (DENN domain containing 5A): implicated via orthology, IEA based on DENND5A (Hsa)

Identifier: DOID:0080441
Synonyms: DEE49; DENND5A-RELATED CONDITION; early infantile epileptic encephalopathy 49; EIEE49
Parent terms: is a early infantile epileptic encephalopathy; is a autosomal recessive disease; is a developmental and epileptic encephalopathy
